dauer lifespan extended WBPhenotype:0002277
Caenorhabditis elegans, WormEnrichr library RNAi Phenotypes WormBase 2018

Set type: genes associated with a phenotype

Genes (693):
Y116A8B.1, pugs-2, F13D12.8, dct-6, msp-53, set-2, ZK1240.6, fbxa-3, E04F6.9, kcc-3, F56A4.2, col-142, srh-35, sru-42, his-1, F48G7.9, unc-8, pold-2, mpdu-1, AH10.4, fbxc-43, E04F6.8, lec-5, T10D4.6, cest-35.1,
cbd-1, Y75D11A.1, spp-26, C09F9.1, F45F2.10, dmsr-5, C17C3.11, K06A4.2, his-44, tbce-1, clk-1, T21B4.15, Y27F2A.6, gtnt-31, nkcc-1, ttr-47, ins-17, gtnt-5, elt-1, rhgf-2, smc-6, msp-57, str-108, B0507.6, msp-55,
gst-28, his-5, his-57, sknr-1, ZK84.4, C09G4.4, trcs-2, F10G8.9, let-767, T23F4.2, math-14, fbxa-182, ctl-2, fbxa-91, C55A1.7, twk-34, his-22, cec-3, phyh-1, glna-1, Y53F4B.20, T11G6.2, gcy-15, polh-1, gtnt-9,
gadr-3, F10D2.10, pnp-1, his-51, lcmt-1, M110.3, his-28, msp-49, T06D8.9, ZK1248.11, C18G1.9, tps-2, cyn-9, bbs-8, oac-50, cln-3.3, nhr-123, F29B9.7, C09F9.2, era-1, C14C6.2, T01B7.13, npr-31, hsp-16.21, F31D5.2,
arl-3, cyp-25A3, jip-1, msp-45, srt-73, fut-2, magu-2, rpb-11, srd-67, math-17, sru-21, gst-9, F49F1.5, arp-1, mapk-15, math-6, msp-64, T06C12.12, ZK180.5, ace-3, Y48B6A.5, hsp-16.2, R10E9.3, H23L24.1, spp-20,
Y54E2A.7, W03H9.2, C36A4.4, F54D10.4, srm-2, his-15, tam-1, F58B3.6, fbxa-99, srv-34, srx-56, srsx-38, his-50, cyp-23A1, srsx-39, nuo-1, zmp-2, E04F6.15, clec-209, srx-34, srh-195, C06C6.8, F47D12.6, F21D5.4, otpl-5,
his-18, his-54, ZK1248.17, sri-73, Y38E10A.33, srbc-3, cul-4, C33C12.12, F25G6.1, bcmo-2, msp-32, frpr-18, cpt-3, sri-72, hse-5, srj-37, R05H10.1, C06C6.9, msp-152, ucp-4, F58A6.1, R105.1, ddn-2, zer-1, prdx-3,
ssp-34, math-10, Y87G2A.1, ZK809.1, srw-124, unc-33, glrx-21, fbxb-38, mrps-33, lin-3, pzf-1, mes-6, ptp-5.1, his-52, F15D4.4, B0554.5, fbxb-26, clec-55, F18A1.7, W06B4.2, dod-19, gpa-10, F27E5.3, lgc-27, math-44,
rac-2, oac-23, F21A3.11, tomm-7, ZC196.5, nhr-38, clec-137, his-48, ZC190.7, ctl-3, msp-51, K09E4.4, hsp-16.1, map-2, srd-11, C50E3.7, che-14, Y59C2A.1, msp-3, gur-4, B0507.2, gcy-21, srw-143, F10G8.8, ZC239.15,
bus-4, T13C2.2, F33H12.6, math-7, spig-16, sri-36, cah-1, his-7, W04A8.4, twk-10, clec-66, col-20, athp-2, str-12, ZC317.6, F41C3.7, bop-1, symk-1, E02C12.11, rpc-2, K12H6.9, glc-1, col-144, gst-38, wago-1,
W02F12.2, cox-5B, praf-3, mec-1, xbx-5, lir-3, F42A6.1, ZK250.9, hgap-2, mks-5, ttll-4, his-66, chil-24, sup-9, math-48, nssp-44, idpb-4, scc-1, clec-54, ZC434.9, pqe-1, Y67D8C.2, clec-57, sup-37, Y43D4A.4,
srbc-2, srw-7, gtnt-16, R105.5, tmd-2, his-56, mex-1, K10H10.6, C50F4.4, sdz-28, K09F6.5, F25B5.5, acs-11, Y6B3B.1, F15E6.5, glct-6, mpk-1, F17E9.4, col-110, T05B9.1, C55A1.4, F43E2.1, gpap-1, W03D2.9, F10G2.2,
srw-121, srh-247, Y106G6E.4, F36D4.6, let-721, atp-5, nhr-147, ZC239.3, Y46B2A.2, srg-16, F35H10.10, msp-31, E02C12.12, pacs-1, his-61, grd-13, gcy-8, vab-19, srh-240, emb-4, mcd-1, F56A11.5, nhr-149, F40H3.1, F55F10.1,
F36H5.12, atp-3, K11C4.1, R10E4.11, C50H2.4, F40F8.4, Y39G8C.2, gfl-1, ttr-51, ugt-20, msp-19, dli-1, F43C1.5, JC8.7, cdr-1, srd-58, srd-30, dmsr-10, sri-77, camt-1, F58E6.8, let-70, snb-6, T05A7.3, F21D5.6,
srbc-7, mlt-7, srw-144, tag-151, rde-11, sdz-18, C49C8.8, T01H10.11, ZK250.14, C17A2.7, msp-40, rps-3A, T09B4.4, uev-2, his-62, R148.4, F13E9.13, F19F10.1, gst-39, his-3, R74.2, lido-15, F16B4.7, T26E4.2, droe-8,
wdr-62, epg-5, F59E11.7, bbs-2, cpna-5, srz-13, T09A12.1, alh-8, T15B7.1, his-58, C30G12.2, C09F5.1, acbp-6, ufl-1, srz-6, mac-1, C06G3.3, trim-21, cyp-25A1, coq-3, gldi-5, rps-27A, F21C10.19, R02D5.7, F14F9.2,
fbxa-88, gpa-2, his-17, unc-85, T27A8.3, K07G6.1, ifb-1, C28A5.1, F52H3.6, B0001.7, clpf-1, math-5, nhr-98, ilys-6, F21D5.5, pals-31, thoc-5, C48B4.7, mtl-1, str-111, cks-1, C49C8.2, srh-248, Y110A2AL.4, cct-8,
pqn-35, svh-1, F16C3.2, E02C12.10, W02F12.4, hrg-14, nhx-6, ZK546.5, W03A5.1, R07E5.5, his-65, nhr-249, vhl-1, cyp-25A4, gar-2, clik-1, R03C1.1, ttc-17, F54H12.2, F52E1.5, H14N18.4, F01D5.2, str-233, srh-34, W07G1.1,
cyp-25A2, hlh-12, F28B4.4, zak-1, set-15, math-15, C18H7.4, T06D8.10, srd-59, Y59C2A.3, W01A11.1, algn-14, srbc-6, ZC239.6, math-39, C49C8.3, F53C3.6, ZK938.1, clec-204, F42G2.2, F34D10.9, F54D12.2, nhr-148, srw-108, F59E11.6,
Y55H10A.2, F28B4.1, C14C11.1, R10E4.7, rbx-1, ptc-3, hsp-16.11, snf-5, him-18, ckb-1, toe-1, ZC196.9, icln-1, M02H5.8, his-21, F33H12.7, his-53, Y39D8A.1, spp-27, C50F4.12, glr-5, his-39, srz-70, H05C05.3, sre-37,
ddl-3, K05F1.9, his-60, grd-3, F54D1.6, Y59E9AR.7, F49B2.3, str-6, B0238.9, W04A8.2, fbxc-45, F22E5.8, fbxa-24, F22E5.7, Y43D4A.3, mttu-1, C01G6.2, acr-16, Y54E2A.4, nhr-50, msp-33, nmrk-1, lat-2, nemp-1, ZK1055.4,
srbc-8, F54D10.9, str-196, R02D5.6, unc-79, his-47, Y38E10A.24, egl-9, gst-6, F13A2.4, ttr-46, pkg-2, F35G12.12, sre-48, srz-14, cyp-13A6, ZK1307.2, sna-1, M88.3, pph-2, fbxb-25, cyn-11, srbc-5, ugt-19, rfc-3,
fbxa-67, glp-4, sru-30, F17E9.15, cyc-1, T01C4.8, ctbp-1, ocr-4, K10H10.12, nduv-2, atgl-1, str-209, F38E1.10, ZK1127.4, fbxc-28, trpl-2, T07F8.4, tbc-17, str-13, mdh-1, ptp-5.2, nhr-88, F18A1.1, lgc-54, Y116A8C.49,
srh-186, his-31, asfl-1, str-187, srh-201, Y46G5A.14, col-10, nhr-140, mdf-1, mat-3, F33H12.1, csr-1, K07E1.1, F58F6.6, his-38, iars-2, F41D3.6, pigw-1, F22E5.13, T16G1.7, fbxa-92, soap-1, F22E5.12, mom-2, Y24F12A.1,
hlh-34, F35D11.4, F41C3.11, rbg-3, K08C9.1, F53B6.5, thum-3, ltd-1, Y57A10C.10, F10G7.5, str-139, his-8, C46E10.2, F07C3.9, C03G6.17, E02H9.1, srh-71, ctl-1, txbp-3, atgp-2, Y106G6E.1, C28A5.2, spp-19, cku-80, msp-50,
F35H10.5, C25A1.1, morc-1, F59H6.5, bigr-1, F48G7.12, msp-76, haao-1, amx-1, msp-79, ace-4, his-11, math-16, picc-1, lin-29, mnp-1, Y62E10A.13, semi-1, msp-113, H41C03.3, C16C10.8, srx-36, wago-5, fbxb-77, cuc-1,
Y39G8B.2, F54D1.1, F16C3.1, fbxc-44, cest-35.2, avr-15, snpc-3.4, Y37E11B.1, C46F11.4, gsnl-1, str-5, his-4, Y16E11A.2, lmd-5, F21C10.3, str-140, srbc-1, his-19, ZK1240.4, lem-2, F10E7.11, gtap-1, msp-59, his-46, gbas-1,
moa-2, nhr-251, D1022.5, Y53F4B.36, gst-32, arrd-8, F22E5.1, F36G9.15, men-1, srpa-68, hex-2, B0207.6, rrsr-1, fbxb-105, math-13, his-20, K04A8.1, F36H9.5
